Trisalicylate-Choline Action Pathway
Rattus norvegicus, PathWhiz, Enrichment Map gene sets

Identifier: PW000680
Note: members projected from human orthologs

Genes (25):
Akr1c3, Alox12, Alox12b, Alox15, Alox15b, Alox5, Cbr1, Cyp2b2, Cyp2e1, Cyp2j4, Cyp2u1, Cyp4f17, Cyp4f18, Cyp4f4, Ephx2, Gpx1, Lta4h, Ltc4s, Prxl2b, Ptgds, Ptges, Ptgis, Ptgs1, Ptgs2, Tbxas1
